# Hepatic Stellate Cells

Organism: Homo sapiens
Source: miEAA, miRWalk Organs mature

microRNAs (3):
- hsa-miR-218-5p
- hsa-miR-143-3p
- hsa-miR-29b-3p
